Organism: Homo sapiens
Source: miEAA, NPInter precursor

microRNAs (3):
hsa-mir-107, hsa-mir-411, hsa-mir-6838

microRNA set: RP11-106M3.2
